Organism: Homo sapiens
Source: Enrichr library Rare Diseases AutoRIF Gene Lists
Set type: genes associated with a disease
Resource: https://amp.pharm.mssm.edu/geneshot/

Genes (16):
BMPR1A BMPR1B COIL FGG GALE GDF5 IDE KY LTBP1 LTBP2 MMUT NOG ROR2 SMAD1 TRPS1 TYR

Set: Brachydactyly type C
